Organism: Rattus norvegicus
Source: Gene Ontology annotations
Aspect: biological process
Evidence codes: IEA electronic annotation; ISO sequence orthology

Genes annotated directly (1):
- Tert (telomerase reverse transcriptase): involved in, IEA; ISO

Further genes annotated to more specific terms (16):
Dclre1b, Dna2, Lig1, Mcm3, Mcm4, Mre11, Nbn, Pcna, Pola1, Pold2, Pold3, Pole, Pole3, Rad50, Rfc3, Slc25a16

GO term: DNA strand elongation
The DNA metabolic process in which an existing DNA strand is extended by activities including the addition of nucleotides to the 3' end of the strand.
Identifier: GO:0022616
Parent terms: is a DNA metabolic process
Child terms with annotated genes: DNA strand elongation involved in DNA replication (12); telomeric 3' overhang formation (4)
